Organism: Homo sapiens
Source: Alliance of Genome Resources disease annotations
Evidence codes: IAGP association of genotype and phenotype

Associated genes (1):
- MCM2 (minichromosome maintenance complex component 2): implicated, IAGP

Disease: autosomal dominant nonsyndromic deafness 70
An autosomal dominant nonsyndromic deafness that has material basis in mutation in the MCM2 gene on chromosome 3q21.
Identifier: DOID:0110592
Synonyms: autosomal dominant deafness 70; AUTOSOMAL DOMINANT NONSYNDROMIC HEARING LOSS 70; DEAFNESS, AUTOSOMAL DOMINANT 70; DFNA70; MCM2-related condition
Parent terms: is a autosomal dominant nonsyndromic deafness
